# galactokinase deficiency

Organism: Rattus norvegicus
Source: Alliance of Genome Resources disease annotations
Evidence codes: IEA electronic annotation

A galactosemia that involves an accumulation of galactose and galactitol secondary to the decreased conversion of galactose to galactose-1-phosphate by galactokinase.

Associated genes (1):
- Galk1 (galactokinase 1): implicated via orthology, IEA based on GALK1 (Hsa)

Identifier: DOID:14695
Synonyms: deficiency of galactokinase; GALAC2; galactokinase deficiencies; galactokinase deficiency disease; galactokinase deficiency diseases; galactokinase deficiency with cataracts
Parent terms: is a galactosemia
